R-SMAD binding
Homo sapiens, Gene Ontology annotations

Binding to a receptor-regulated SMAD signaling protein.

Identifier: GO:0070412
Synonyms: pathway restricted SMAD binding; pathway-restricted SMAD binding; receptor regulated SMAD binding; receptor-regulated SMAD binding
Parent terms: is a SMAD binding
Aspect: molecular function
Evidence codes: IBA biological aspect of ancestor; IDA direct assay; IEA electronic annotation; IMP mutant phenotype; IPI physical interaction

Genes annotated directly (22):
- TRIM33 (tripartite motif containing 33): enables, IPI with SMAD2 PMID:19135894
- JUN (Jun proto-oncogene, AP-1 transcription factor subunit): enables, IPI with SMAD3 PMID:9732876
- PAX6 (paired box 6): enables, IPI with SMAD3 PMID:17251190; IEA
- PPARG (peroxisome proliferator activated receptor gamma): enables, IPI with SMAD3 PMID:31023188
- RANBP3 (RAN binding protein 3): enables, IPI with SMAD3 PMID:19289081; IPI with SMAD2 PMID:19289081
- LDLRAD4 (low density lipoprotein receptor class A domain containing 4): enables, IPI with SMAD3 PMID:24627487; IPI with SMAD2 PMID:24627487; IEA; IBA
- DROSHA (drosha ribonuclease III): enables, IPI with SMAD1 PMID:18548003; IPI with SMAD5 PMID:18548003
- ANKRD1 (ankyrin repeat domain 1): enables, IPI with UniProtKB:Q8BUN5 PMID:20599664
- FOXH1 (forkhead box H1): enables, IMP PMID:16120611; IPI with SMAD2 PMID:9389648; IPI with SMAD2 PMID:9702198; IEA
- MEN1 (menin 1): enables, IPI with SMAD3 PMID:11274402
- PMEPA1 (prostate transmembrane protein, androgen induced 1): enables, IPI with SMAD2 PMID:20129061; IEA; IBA
- SMAD2 (SMAD family member 2): enables, IPI with SMAD3 PMID:9311995
- DDX5 (DEAD-box helicase 5): enables, IPI with SMAD5 PMID:18548003
- SMAD6 (SMAD family member 6): enables, IPI with SMAD2 PMID:9256479; IPI with SMAD1 PMID:9436979
- MTMR4 (myotubularin related protein 4): enables, IDA (has input SMAD1; part of negative regulation of BMP signaling pathway) PMID:23150675
- SMAD4 (SMAD family member 4): enables, IPI with SMAD3 PMID:8774881; IPI with SMAD3 PMID:9111321; IPI with SMAD2 PMID:9111321; IPI with SMAD1 PMID:9111321; 3 more
- SMAD3 (SMAD family member 3): enables, IPI with SMAD3 PMID:20129061; IPI with SMAD2 PMID:9311995
- RGCC (regulator of cell cycle): enables, IPI with SMAD3 PMID:21307346
- FOS (Fos proto-oncogene, AP-1 transcription factor subunit): enables, IPI with SMAD3 PMID:9732876
- STUB1 (STIP1 homology and U-box containing protein 1): enables, IPI with SMAD3 PMID:15781469
- PPM1A (protein phosphatase, Mg2+/Mn2+ dependent 1A): enables, IPI with SMAD2 PMID:16751101
- SMURF1 (SMAD specific E3 ubiquitin protein ligase 1): enables, IPI with SMAD3 PMID:11278251; IPI with SMAD1 PMID:11278251; IPI with SMAD5 PMID:11278251

Genes annotated directly: enables, IEA (4):
- PARP1 (poly(ADP-ribose) polymerase 1)
- MYOCD (myocardin)
- AXIN1 (axin 1)
- ZC3H3 (zinc finger CCCH-type containing 3)
